Organism: Xenopus laevis
Source: Xenbase phenotype annotations

Genes whose perturbation gives this phenotype (6):
- fn1.L (fibronectin 1 L homeolog): morpholino injection|peptide/protein PMID:37766964
- fn1.S (fibronectin 1 S homeolog): morpholino injection|peptide/protein PMID:37766964
- adam11.L (ADAM metallopeptidase domain 11 L homeolog): morpholino injection PMID:37766964; morpholino injection|peptide/protein PMID:37766964
- npr3.S (natriuretic peptide receptor 3 S homeolog): morpholino injection PMID:37162198
- npr3.L (natriuretic peptide receptor 3 L homeolog): morpholino injection PMID:37162198
- adam11.S (ADAM metallopeptidase domain 11 S homeolog): morpholino injection PMID:37766964; morpholino injection|peptide/protein PMID:37766964

Phenotype: increased cell population proliferation
Increased cell population proliferation.
Identifier: XPO:0103642
